dGDP biosynthetic process
Rattus norvegicus, Gene Ontology annotations

The chemical reactions and pathways resulting in the formation of dGDP, deoxyguanosine diphosphate, (2'-deoxyguanosine 5'-diphosphate).

Identifier: GO:0006185
Synonyms: dGDP anabolism; dGDP biosynthesis; dGDP formation; dGDP synthesis
Parent terms: is a purine deoxyribonucleotide biosynthetic process; is a purine deoxyribonucleoside diphosphate biosynthetic process; is a deoxyribonucleoside diphosphate biosynthetic process; is a dGDP metabolic process
Aspect: biological process
Evidence codes: IDA direct assay; IEA electronic annotation; ISO sequence orthology

Genes annotated directly (1):
- Guk1 (guanylate kinase 1): involved in, IDA PMID:4307347; IEA; ISO
